Gene set: PMC9730246-Table 7.xlsx-DEX Val up-Upstream Regulator
Species: Homo sapiens
Database: Enrichr library Rummagene signatures
Study: PMC9730246
Set type: gene sets mined from supplementary tables of open-access papers
Resource: https://rummagene.com/

Labelled up (618):
NRG1, PPARGC1A, FN1, SQSTM1, DGAT1, RASSF8, TTC7A, TFAP2C, HIPK2, PLG, HTT, ACAT1, MITF, PEMT, MLLT11, CYP11B2, LIPE, CNTF, UQCC3, GLIPR2, NPVF, HSP90B1, ALG2, CREB3, SLC2A1,
TYROBP, GABRA2, TNFSF11, SLC2A3, FOXO1, KLF15, STARD5, PNPLA8, ZNF117, ACOD1, SFRP1, MED21, TFAM, TP53, TMC6, ATG7, SLC22A5, SFTPC, SCP2, TMBIM6, LRP6, ZNF347, BRD2, CCL11, TNS4,
ARNT, STRN, ILF3, SLC52A2, PRKAG3, RET, RLN1, AR, HGS, LSP1, SERPINA1, LMF1, LDB1, ZNF490, GGT1, BMP6, NR0B2, SPTLC2, PACSIN2, UCP1, IGF2R, ERG, IL5, CLPP, TSC1,
KCNK13, ZNF708, EEF1A1P5, RPL22, CCL5, JUN, CXCL12, APLP2, PRKAR1A, MDM4, UCHL1, GGT2P, EXOSC10, TUBB3, RANBP2, DRD1, CDC14C, CGA, AKT1, CPT1B, INSIG1, TSPO, POR, SOD1, CCL4L2,
MMP11, IL13, ANO1, PLP2, FLT1, POU5F1, APOE, HNRNPH1, ANKS1A, RHPN2, GGT3P, MMP3, REXO4, ZNF106, DDX28, CCK, CDKL2, SNCA, STEAP3, DKK3, FBXW8, MAP1LC3B, EPGN, PDPN, MMP1,
PTP4A1, CCL8, MAT1A, RAB31, VEGFA, CYP11B1, AMBN, PLAGL2, APAF1, APOA1, SIRT3, ZNF732, OLR1, YWHAB, ATP2B2, ADM2, IRF4, SLC6A2, MAP1LC3B2, WSB1, CYB561A3, BID, RLN2, CDK7, PRKN,
GPHA2, CD36, VPS25, TRAF2, DGKE, TREM2, M6PR, PGRMC2, FOXP3, KLF3, BACE1, CST5, RB1, MYADM, CSF3, PKD1, MED13, HP, RASSF1, CREB3L1, SP110, IL3, SELENOS, CNGB3, PPP1R1B,
INS, TAS1R3, GGA1, BRAF, IL6, KIFAP3, FBLIM1, BNIP3, E2F1, TSPYL5, TTPA, YWHAZ, BCL2, MPC1, GNA12, PKM, FAS, AKT2, TNF, SUMO3, BCAP31, NRIP1, ALDH1A1, SGPP2, ZNF665,
S1PR3, TERT, CCL3L1, GJA8, NRL, UBQLN2, CDK5RAP3, ANGPTL8, RIPK2, LEPR, CCL4L1, ZNF880, MRTFA, ABLIM1, CNBP, GGA3, EHMT1, EGFLAM, KL, TXNIP, HSF5, RXRA, MED30, FGF7, ZNF716,
NFE2L2, USE1, TCF4, NUB1, NR3C1, RICTOR, WT1, ITK, POU5F1B, CCR1, APH1A, SDCBP, IL10, NLRP12, STX12, PSEN2, TMC8, DEPDC1, ESRRA, SREBF1, ZBTB48, THRA, STXBP3, SOX4, KLHL13,
GATA4, DDX17, GNAQ, PON1, KLHL9, ITGB1, NCSTN, IL38, RBCK1, ZYX, KCNK2, WNT3A, RHEB, MDK, PIK3R1, ARHGDIA, REL, ECSCR, PLIN5, GGTLC1, PTEN, APC, SNRK, CCL3L3, GRB10,
GAK, SRC, NUP107, PREX1, DMD, GNMT, SLC40A1, SORL1, CYP8B1, FBXO32, NOX4, AP3B1, BHLHE40, ZNF90, ACAT2, PITHD1, KAT2A, GUSB, STK25, EIF2B5, BLVRA, CTNNB1, NOSTRIN, CYSLTR1, MAFB,
OSM, ZNF726, SFTPA2, COPZ1, IL4, YWHAG, CCL13, SP100, UTS2R, CSF1, ONECUT1, NR4A1, PLCG1, EEF1A1, UBQLN1, NPC1, ILF2, CYB5R4, SOST, CCL3, NR1D1, TRAF3, UFL1, DDX5, GPI,
ELAVL1, GPHB5, EIF2AK3, FCHSD2, UBA5, RGS2, LRP1B, ACSS2, STARD3, ERBB2, MCAT, COL2A1, ARAP1, LARGE1, MAPK1, TBC1D16, SREBF2, VANGL2, NRG4, TAX1BP3, RHOB, PPARA, SMYD1, RAC2, AREG,
RCE1, PML, DAB2IP, FGF1, FGF14, HK2, RHOA, TPM2, VCAN, UBA1, SETD2, LMNB1, FGF21, FAT1, MAP4K4, GRB14, LEP, STK11, CASQ1, EHD1, IKZF1, ICAM1, CREBZF, ATF6, CLOCK,
MKNK1, ARHGEF11, AIFM1, G6PC1, TFEB, FABP4, NFKB1, SLC10A2, ATG5, CERS4, MMP9, SOX2, HPR, FAM13A, MTG1, ABCA12, C1QA, AP2M1, SLC6A3, STAT1, CD38, TCL1A, AGR2, SLC18A2, SRP54,
COL18A1, TFRC, RBM5, CAB39L, WFDC1, MTM1, SNTB1, RUSC2, P2RY2, CSK, TPM1, EPAS1, ALS2, ATP8A2, CTNS, FGF2, ARHGEF17, ABLIM2, KCNIP3, GAST, RAB27A, SLC1A2, ACLY, PAK2, EGFR,
KLF6, ABCB4, GCLC, MEF2D, COL10A1, SLC2A12, SLC27A2, CXCR5, PPY, ANGPT2, DCN, ZBTB33, MTTP, VPS18, RHPN2P1, CCL4, SLC2A14, ZNF493, SFTPA1, TLE3, CARM1, NR6A1, APP, TNC, CDC14B,
RTKN, HNF4A, PPP3CA, ZGPAT, ESRP1, CHCHD6, NME3, F2RL3, KDM5A, IL15, UPP1, UFC1, CACNA1C, FOXO3, HIF1A, CNR1, CDH1, CYP27A1, XBP1, PPARG, LGALS1, PAX3, HSP90B2P, PSENEN, IPMK,
CCM2, SLC12A5, SFPQ, ABLIM3, FGFR4, PTBP3, SP3, ZNF160, CNGA3, MYL2, PROC, ITGA9, LMNA, SCNN1A, PLIN1, S100A10, P4HB, EBF1, LPAR3, COL5A1, FOS, DBP, OGA, ADRB2, OSBPL8,
MAPT, MAP2K7, GGTLC3, NMU, PNPLA2, LMO2, ITCH, FGFR1, HNRNPR, ATP5IF1, HIVEP3, TRPM2, OSCAR, ARHGEF25, HFE, VWF, CD3E, FEV, F2, THBS4, CYP19A1, EPHX2, BAX, ELL2, KNG1,
PLA2R1, IREB2, ERN2, GAS2L3, SLC25A10, HSD11B1, ELOVL3, PSEN1, VLDLR, HVCN1, HOOK3, CD300LF, PLN, SP2, MED7, ATF4, APBB1, IL2, FASN, SEL1L, RXRB, TCF7L2, TNIP2, NEUROG1, MYCN,
PCK1, PMM2, SOX10, ZNF595, IFNG, ARHGAP26, VCP, PRL, AP2S1, GFAP, ZNF718, LIPA, EDN1, PPARD, NAMPT, GPX5, MUC4, RPL9, HRAS, TSC2, SLC52A1, IL1B, CHMP6, FHIT, F2R,
RHO, KRAS, GTF2I, GPAT4, PRNP, NUS1, QKI, LDLR, EDNRA, CCL18, ELANE, SCN7A, RAMP3, NOTCH1, HIPK1, ZNF600, MANF, ZBTB1, GLP1R, TGFB1, DYSF, ZBTB7B, STAT6, PRMT1, CYP1A1,
ACOX1, ERN1, NFU1, DOCK1, PSME3, DIS3L2, ZNF728, TENM1, MTOR, CERS3, CASP1, DEGS1, GNA14, GGTLC2, CRBN, PDE6B, INSR, BDNF
